Organism: Homo sapiens
Source: Harmonizome dataset GEO Signatures of Differentially Expressed Genes for Diseases
Set type: disease perturbation
Association: gene-disease associations by differential expression of gene following disease perturbation
Measurement: gene expression by microarray

Increased expression (300):
FAHD2B, ACADM, HACD1, UBA2, DCAF11, SMAD1, SEPHS1, MNAT1, ARMC8, HSD17B4, FKBP9, EPC2, MKRN2, DHX36, TRNAU1AP, ANAPC5, CLCN3, CHM, ATRAID, TMEM165, NDUFA1, GTF2B, NGLY1, AKR1B1, COMMD3-BMI1,
C6orf62, PEX11A, PPP6C, PPP4R3B, MACROH2A1, STX12, SLC35E3, MRPL39, HNRNPR, SLC35A1, MORF4L2, CHMP2B, ACAT1, IGFBP2, PSME1, RBM22, RP9, RBIS, LYRM2, ZNF790, TMX1, SNRNP200, SRP72, WASHC5, AKR1A1,
SAP18, NRIP2, BSDC1, PARP12, SMOC1, NECAP1, OTUD7B, ECPAS, ATP6AP1, GNAI2, PNMA2, SLC30A7, EEF2, EHBP1, PCBD2, OAT, HEXIM1, ELOVL2, FLOT2, NALCN, MDP1, RPL7L1, SIN3B, M6PR, MCL1,
UBXN4, MSRB2, SNAPIN, BPNT2, NPAT, TPRG1L, SEM1, PSMD1, DNAJC27, BDH1, RESF1, THAP12, ANAPC2, TCF25, CYP2J2, POLR1C, HCFC1R1, FTL, LRPAP1, CCT6A, RAB1B, TRIM35, MAGOH, ENSA, NOP56,
RNPEP, ABT1, SLC25A11, KBTBD2, TSLIG3B, FBL, OGFR, SLC30A5, RASGRF1, BSCL2, FXYD6, DNAJA2, TOR1AIP2, NUDT13, SLC37A3, COMMD8, ZMYM2, UNC119, ZNF878, SRSF6, CTSZ, LMBRD1, GNA11, SNX24, ILK,
C17orf100, NPR2, PDLIM5, SPTSSA, RSBN1, SCRN1, PCNP, ZNF606, ECI2, CHMP2A, MKRN1, OSTC, CLPB, TRUB2, FAF1, FAM8A1, RGS19, RNF26, PPP2R3A, FAIM, NDUFB5, MAP3K4, TMEM192, TMEM183A, RNF138,
SKAP2, PRDX1, SREBF1, GUSB, CLCC1, STX18, TMEM185A, TAPT1, GOLGA7, FLYWCH2, VKORC1, DDX39A, GRN, SPAST, CETN2, ZNF250, GLG1, DGCR2, NIF3L1, PEX6, SEC23B, CSDE1, USP34, SHARPIN, STAU1,
TRIR, PPDPF, RRAGC, PABPC4, MANBA, RNF217, OSBPL11, TIPRL, DCTN2, DYRK1A, HBP1, DBNL, MMADHC, NUP93, UBE2L3, GRK6, ING3, RFWD3, APEX1, RAB2B, MACROD1, MTMR9, WIPF1, INTS5, USP24,
TMX3, BCL10, SNRPB, HIBADH, TJP2, YTHDF1, USP48, SH3GLB1, LARP4B, GABPA, IWS1, RALBP1, HAGH, CBX4, BAG2, SRSF4, ORC3, KLHL24, BIRC2, NEK9, PCSK7, TRPC1, TSPAN3, FNTA, SLC27A4,
ACOT9, TCERG1, TRAPPC8, ZSWIM7, BRD3, TGFBRAP1, RNF113A, POLDIP2, RAP1A, RPL27, PDPN, ACBD3, IER3IP1, BAHCC1, NOL11, GOLPH3, MRPS17, CAPN2, RDX, MIER3, FAM76B, ZNF22, DENND5A, NCOA2, CMTM3,
TTC28, POLR2M, SUMF1, ZDHHC16, PRKCQ, BGN, NCOA4, IFIT3, KLHL9, ITM2A, CARM1, NAMPT, GNE, VPS4A, ACTR8, GSPT2, USP11, PSAT1, RPS20, CSNK1D, C1QBP, RGMB, ZNF655, EI24, PCYT1A,
CWC27, SLC6A15, PHYH, FBXO25, SON, DIS3, PRRC2B, HECA, FBXL2, PQBP1, GPATCH8, RACK1, DNAJC18, TMEM126A, GSPT1, USP22, CSTB, GNG10, PIP4P2, KCNE5, KLHDC10, MEGF8, MTPAP, RUFY3, RNF25

Decreased expression (300):
CA2, OSBPL1A, PCP4, KCNAB1, APBB1, ASPA, NRN1, FGF12, GABRB2, FBXW7, YWHAH, TPPP, QDPR, AHCYL1, BHLHE40, CSDC2, SEPTIN5, CACNA2D3, GPAM, RGS4, DPY19L1, ALDOC, CAMKK1, MAL, PPP3R1,
ATP2B2, PENK, PMM1, DDIT4L, SENP2, RBBP7, TTYH1, LGI1, LMO4, TSPAN2, NTM, TAFA1, STMN4, SPARCL1, PITPNA, DESI1, CAP2, ORAI2, PDP1, SYNE1, MAP2K4, GPD2, SLC39A10, CDS1, GLUL,
SEZ6L2, DCLK1, ST3GAL5, NHERF1, PPP3CA, PRKCG, NDRG2, AP1S1, CALR, SLC7A10, PACSIN1, HTRA1, STARD10, TMEM132A, PPP1R1B, SEC14L1, MFGE8, BRK1, RHBDL3, RGS7, TPP1, GABRA1, CCNI, FASN, DIO2,
LINGO1, SQLE, ROCK2, CLSTN2, BBLN, TSPAN13, COPS9, CAMKK2, CA11, CTXN1, LYNX1, CHN1, KRT222, HOMER1, NT5DC3, RTN4RL1, ENO2, CKB, ASPNAT, SV2B, CADM4, ACSL3, KIF3C, DUSP14, HLF,
DNAJC10, DNAJC8, PHYHIPL, SOCS5, RAMP3, VSNL1, MIEN1, PPP1R3C, GLUD1, VIP, NPRL2, CLDN10, SCN4B, ARPP19, SEMA4A, RASSF3, GRM3, IGFBP5, HTR1A, SYT7, ATP2A2, CHGB, PTGS2, NDRG3, IL33,
CACNB4, RAP1GAP, MMS19, SYT1, ASRGL1, ITPKA, IQSEC3, ARRB1, SEPTIN11, PDE7B, BTBD8, CRHBP, C11orf87, RHOBTB2, CLU, EMC6, PLPP3, NPTX1, TYRO3, PMVK, B3GNT1, PMCH, DUSP7, BAIAP2, SCN2A,
YEATS2, SNW1, BCS1L, SLC6A17, C1QL2, DNM1, SH3GLB2, SHISA5, ATP2B1, SORT1, CNTN4, RGS7BP, MCTS1, DLG4, SHC3, ISYNA1, STAU2, MBP, TBC1D30, KCNIP4, ABLIM2, CMTM5, EMC3, PTPN5, KCNAB2,
TRIM37, CDK5R1, HIGD1A, ACSL6, AKT3, ODF2, ZMYND8, ROGDI, DPCD, VXN, GAD1, RFLNB, SUN1, PKIG, RPH3A, YPEL3, HEY1, CDK19, RASL10A, PARM1, MED9, PDE10A, RASGEF1A, CSRP1, SST,
TSPAN5, ENC1, RAP1GAP2, PFKM, NRCAM, PIN1, GRAMD2B, FGFR3, LIN7B, TESC, RTN4R, LDHA, MRPS33, PSMG1, CCDC3, SUDS3, OLFM1, CXCL14, VSTM2L, ARFIP2, SCD, SERTM1, MYH7, DDN, CYB5R4,
GPR162, NAPA, YPEL2, SFSWAP, NFX1, RGS16, PTPN3, FGF13, RAB27B, METTL17, NIPA1, STAC2, LRRK2, INTS11, ENTREP3, C8orf34, CAMK2G, REXO4, PJA2, GJA1, CHGA, THY1, ARHGEF2, PDE1B, EPB41L1,
PDE8B, LYPD6B, ITIH3, PRADC1, DAAM2, DVL1, CLCN2, PLCB1, SGTB, FADS2, RASD1, ATP6V1G2, B3GNT2, LITAF, PSD, ADORA2A, SPCS3, CA7, COPS7B, ID4, CELSR2, SEPTIN3, CPEB4, ARHGEF12, GIT1,
SYT13, ELAPOR1, PHF24, ATP1A2, RASL10B, CACNG3, SUGP2, BOK, PGBD5, BTBD10, SLC12A5, SLC2A8, DAB1, NAXD, MYO5A, NXPH1, SYBU, COASY, KCTD12, TCP1, MCHR1, PLXND1, RAB40C, DAAM1, ADAP1

Gene set: Huntington's Disease_Brain_GSE3621
Study: GSE3621
Link: http://www.ncbi.nlm.nih.gov/geo/query/acc.cgi?acc=GSE3621
